Set: Neuroectodermal Tumors
Species: Homo sapiens
Database: Enrichr library GeDiPNet 2023
Set type: genes associated with a disease
Resource: http://gedipnet.bicnirrh.res.in/

Genes (9):
- PTCH1 (patched 1)
- HES1 (hes family bHLH transcription factor 1)
- MYC (MYC proto-oncogene, bHLH transcription factor)
- SMO (smoothened, frizzled class receptor)
- EWSR1 (EWS RNA binding protein 1)
- HEY1 (hes related family bHLH transcription factor with YRPW motif 1)
- NOTCH2 (notch receptor 2)
- PON1 (paraoxonase 1)
- PMS2 (PMS1 homolog 2, mismatch repair system component)
